Organism: Rattus norvegicus
Source: Gene Ontology annotations
Aspect: biological process
Evidence codes: IBA biological aspect of ancestor; IDA direct assay; IEA electronic annotation; IEP expression pattern; IMP mutant phenotype; ISO sequence orthology; ISS sequence or structural similarity; NAS non-traceable author statement; TAS traceable author statement

Genes annotated directly (464):
- Aacs: involved in, IDA PMID:12034369
- Abat: involved in, IDA PMID:7931216
- Abca1: involved in, IEP PMID:14690017
- Abcb11: involved in, IMP PMID:15901796
- Abcb1a: acts upstream of or within, ISO | involved in, IEP PMID:16221289; IEP PMID:28105236
- Abcb1b: acts upstream of or within, ISO | involved in, IMP PMID:14622113
- Abcb4: involved in, IEP PMID:10464145
- Abcc1: acts upstream of or within, ISO | involved in, IDA PMID:14641820; ISO
- Abcc2: acts upstream of or within, ISO | involved in, IDA PMID:16757538
- Abcc8: involved in, IEP PMID:17174476; IEA
- Abcc9: acts upstream of or within, ISO | involved in, IEP PMID:15964031; IEA
- Abcd3: involved in, IEP PMID:9108325
- Abcg5: involved in, IEP PMID:17109865
- Abcg8: involved in, IEP PMID:17109865
- Abl1: involved in, IEP PMID:20519366
- Acaa1a: involved in, IEP PMID:2307679
- Acaca: involved in, IEP PMID:16979414
- Acacb: involved in, IEP PMID:16979414
- Acadm: involved in, IEP PMID:15852996
- Acan: involved in, IEP PMID:18628692
- Ace: involved in, IEP PMID:9495881
- Acot2: involved in, IEP PMID:17438340
- Acsl1: involved in, IEP PMID:16428347; IEP PMID:17284823
- Actc1: involved in, IEP PMID:16343576
- Acvr1c: involved in, IEP PMID:8940033
- Ada: involved in, IEP PMID:16716042
- Adcy1: involved in, IEP PMID:10706991
- Adcyap1r1: involved in, IEP PMID:18592413
- Add3: involved in, IDA PMID:10823823
- Adipoq: involved in, IEP PMID:17217160; IEP PMID:21912612
- Adipor2: involved in, IEP PMID:26115886
- Adora2a: involved in, IEP PMID:17853654
- Adra1a: involved in, IMP PMID:17588332
- Adra1b: involved in, IEP PMID:16309668
- Agpat2: involved in, IEP PMID:19346281
- Agtr1b: involved in, IEP PMID:15998842
- Ahr: involved in, IEP PMID:10053172; IEP PMID:23644946; IDA PMID:9658193; IEA; 1 more
- Ahrr: involved in, IEA
- Ak1: involved in, IEP PMID:17058275
- Ak4: involved in, IEP PMID:16538043
- Akr1c1: involved in, IDA PMID:16788056
- Alad: involved in, IEP PMID:19486337; IDA PMID:8070841
- Alas1 (5'-aminolevulinate synthase 1): involved in, IEP PMID:818637
- Alas2: involved in, IEP PMID:16005536; IEP PMID:21296123
- Aldh1a1: acts upstream of or within, ISO | involved in, IEP PMID:10323328
- Aldh1a3: involved in, IEP PMID:11306051
- Aldh3a1: involved in, IDA PMID:10323327; IEP PMID:10323328
- Aldob (aldolase, fructose-bisphosphate B): involved in, IEP PMID:12387752
- Amelx: involved in, IEP PMID:16461365
- Amh: involved in, IEP PMID:16875679
- Anxa1: involved in, IEP PMID:9416328
- Apc: involved in, IEP PMID:11689703
- Apex1: involved in, IEP PMID:17264098
- Apoa1 (apolipoprotein A1): involved in, IEP PMID:18519978; IEP PMID:23644946; IEP PMID:7556148
- Apoa2: involved in, IEP PMID:1547188
- Apobec1: involved in, IDA PMID:11116209
- Apoc2: involved in, IEP PMID:9888873
- Apoc3: involved in, IEP PMID:10386582; IEP PMID:9888873
- Apod: involved in, IEP PMID:12911617
- Aqp7: involved in, IEP PMID:16154425
- Arg1: involved in, IEP PMID:15888029
- Arg2: involved in, IEP PMID:15888029
- Arrb1: involved in, IEP PMID:21223624
- Asl: involved in, IEP PMID:9535537
- Ass1: involved in, IEP PMID:9252090
- Atr: involved in, IEP PMID:19263217
- Avp: involved in, IEP PMID:17443128
- B2m: involved in, IEP PMID:17211973
- Bad (BCL2-associated agonist of cell death): involved in, IEP PMID:12099715
- Bag1: involved in, IEP PMID:15872096
- Bak1: involved in, IEP PMID:15875735
- Bax: involved in, IEP PMID:17784886
- Bche: involved in, IDA PMID:16572919
- Bcl2: acts upstream of or within, ISO | involved in, IEP PMID:18284815; ISO
- Bcl2l1: involved in, IEP PMID:11931842
- Bdh1: involved in, IEP PMID:20118634
- Bdkrb2: involved in, IEP PMID:18190998
- Bdnf: acts upstream of or within, ISO | involved in, IEP PMID:12049586; IEP PMID:19211973
- Becn1: involved in, IEP PMID:22521819
- Bglap: involved in, IEP PMID:19609736
- Birc5: involved in, IEP PMID:17727822
- C3: involved in, IEP PMID:29695418
- Ca4: involved in, IEP PMID:16144999
- Ca9: involved in, IEP PMID:17280655
- Calr: involved in, IEP PMID:11032977
- Capn3: involved in, IEP PMID:15726428
- Casp1: involved in, IDA PMID:16165281
- Casp12: involved in, IEP PMID:16236330
- Casp3: involved in, IEP PMID:18274634
- Cat: involved in, IEP PMID:16131024
- Cav1: involved in, IEP PMID:17331262
- Cbx7: involved in, IEP PMID:17868501
- Ccl2: involved in, IEP PMID:18388116; IEP PMID:18413153; IEP PMID:19390220
- Ccl3: involved in, IEP PMID:17666800
- Ccl5: involved in, IEP PMID:16987901; IEP PMID:17666800; IEP PMID:18469848
- Ccnb1: involved in, IEP PMID:16426843
- Ccnd1: involved in, IEP PMID:12602925; IEA; ISO
- Ccne1: involved in, IEP PMID:16760380
- Ccno: involved in, IEP PMID:12167490
- Ccnt1: involved in, IEP PMID:20828602
- Cd36: involved in, IEP PMID:15492479; IEP PMID:17374701
- Cd36l1 (CD36 molecule like 1): involved in, IEP PMID:15492479; IEP PMID:17374701
- Cd86: involved in, IEP PMID:18704298
- Cdh1: involved in, IEP PMID:16671876
- Cdh3: involved in, IEP PMID:17298545
- Cdk2 (cyclin dependent kinase 2): involved in, IEP PMID:17706465
- Cdk9: involved in, IEP PMID:20828602
- Cdkn1a: involved in, IEP PMID:18230104
- Cdkn1b: involved in, IEP PMID:18413661
- Cdkn2a: involved in, IEP PMID:12189186; IDA PMID:17706854
- Cftr: involved in, IEP PMID:16916328; IMP PMID:31942562
- Chat: involved in, IEP PMID:17374747
- Chrna3: involved in, IDA PMID:15896488
- Chuk: involved in, IEP PMID:16331110
- Col18a1: involved in, IEP PMID:11353854
- Col1a1: involved in, IEP PMID:23069578
- Comt: acts upstream of or within, ISO | involved in, IEP PMID:17868501
- Coq7: involved in, IEP PMID:16595124
- Cox8b: involved in, IEP PMID:16027000
- Cpb2: involved in, IEP PMID:17911187
- Cps1: involved in, IEP PMID:19135993
- Cpt1a: involved in, IEP PMID:19553925; IEP PMID:31748600; IEP PMID:31953200
- Creb1: acts upstream of or within, ISO | involved in, IEP PMID:21223624
- Crh (corticotropin releasing hormone): involved in, IEP PMID:21872218
- Crot: involved in, IDA PMID:11023836
- Cryaa: involved in, IEP PMID:11851352
- Cst3: involved in, IEP PMID:16248890
- Cyba: involved in, IEP PMID:17530711
- Cybb: involved in, IDA PMID:16766636
- Cyp11a1: involved in, IEP PMID:20144211; IEA
- Cyp11b1: involved in, IEP PMID:19733641; IEA
- Cyp11b2: involved in, IEP PMID:16043663; IEP PMID:18154949; IEA
- Cyp11b2l1: involved in, IEA
- Cyp11b3 (cytochrome P450, family 11, subfamily b, polypeptide 3): involved in, IEA
- Cyp17a1: involved in, IEP PMID:19603415
- Cyp19a1: involved in, IEP PMID:19497980
- Cyp1a1 (cytochrome P450, family 1, subfamily a, polypeptide 1): involved in, IEP PMID:18774282; IEP PMID:19122336; IEP PMID:23644946; IEP PMID:29115507
- Cyp1a2: involved in, IEP PMID:19122336
- Cyp27b1: involved in, IDA PMID:3937586
- Cyp2b1: involved in, IEP PMID:18798224
- Cyp2c6: involved in, IEP PMID:12965116
- Cyp2c6v1l1 (cytochrome P450, family 2, subfamily C, polypeptide 6, variant 1 like 1): involved in, IEP PMID:12965116
- Cyp2c7: involved in, IEP PMID:15634872
- Cyp2d1: involved in, IDA PMID:18445370
- Cyp2d2: involved in, IDA PMID:18617602
- Cyp2e1: involved in, IEP PMID:21170329
- Cyp3a23-3a1: involved in, IEP PMID:17484520
- Cyp4a2: involved in, IEP PMID:7980643
- Cyp4a2l1: involved in, IEP PMID:7980643
- Cyp7b1: involved in, IEP PMID:12029625
- Cyss: involved in, IEP PMID:1471486; IEP PMID:16651698; IEP PMID:1685882; IEP PMID:2022776; 4 more
- Dab1: involved in, IEP PMID:10436054; IEP PMID:19359144
- Dad1: involved in, IEP PMID:15686871
- Dbh: involved in, IEP PMID:20626387
- Dbn1: involved in, IEP PMID:14623141
- Ddit3: involved in, IEP PMID:15921666
- Dhodh: involved in, IEP PMID:9123312
- Dnmt1: involved in, IEP PMID:16632870; IDA PMID:22880885; IMP PMID:32051532
- Dnmt3a: involved in, IEP PMID:16632870; IEP PMID:21682946
- Dnmt3b: involved in, IEP PMID:16632870
- Dpyd: involved in, IDA PMID:8161345
- Dpysl2: involved in, IEP PMID:12188101
- Drd1: acts upstream of or within, ISO | involved in, IEP PMID:15798088; IEP PMID:16499906
- Drd2: acts upstream of or within, ISO | involved in, IDA PMID:1975644; IEA
- Drd3: involved in, IDA PMID:1975644; TAS PMID:1975644
- Dusp6: involved in, IEP PMID:11701771; IEP PMID:16799812; IEP PMID:18958736
- Dvl3: involved in, IEP PMID:17472703
- Ece1: involved in, IEP PMID:11145282
- Edn1 (endothelin 1): involved in, IEP PMID:20666571; IEP PMID:20851640
- Eef2: involved in, IEP PMID:16817885
- Egr1: involved in, IEP PMID:7905536
- Eln (elastin): involved in, IEP PMID:18279932
- Eng: involved in, IEP PMID:20156938
- Eno2: involved in, IEP PMID:18289475
- Eno3: involved in, IEP PMID:17058275
- Ep300: involved in, IMP PMID:15593114
- Erbb2: involved in, IEP PMID:18184445
- Erbb3: involved in, IEP PMID:18184445
- Erbb4: involved in, IEP PMID:18184445
- Esr2: involved in, IEP PMID:20686183
- Fabp3: involved in, IEP PMID:15491498
- Fabp4: involved in, IEP PMID:17391165
- Fas: involved in, IEP PMID:16687611
- Fdps: involved in, IEP PMID:15084352
- Fech: involved in, IEP PMID:6721832
- Fgf8: involved in, IEP PMID:15786497
- Fn1: involved in, IEP PMID:23383330
- Fos: acts upstream of or within, ISO | involved in, IEP PMID:12243769
- Fosb: involved in, IEP PMID:12093589
- Fosl1: involved in, IEP PMID:11488404
- Foxo3: involved in, IEP PMID:23494228
- Fyn (FYN proto-oncogene, Src family tyrosine kinase): involved in, IEP PMID:14625475; IEP PMID:9551931
- Fzd3: involved in, IEP PMID:16258230
- Gabre: involved in, IEP PMID:11691872
- Gabrg3: involved in, IDA PMID:1311098
- Gad1 (glutamate decarboxylase 1): involved in, IEP PMID:19359144
- Gad2: involved in, IEP PMID:19359144
- Gal: involved in, IEP PMID:15526991
- Gata3: involved in, IEP PMID:19428696
- Gata6 (GATA binding protein 6): involved in, IEP PMID:19842842; ISO
- Gclm: involved in, ISS; IEA; ISO
- Ggh: involved in, IDA PMID:3015147
- Gip (gastric inhibitory polypeptide): involved in, IEP PMID:16402076
- Gk: involved in, IEP PMID:16154425
- Gmps: involved in, IEP PMID:3345200
- Gna12: involved in, IEP PMID:12623966
- Gnao1: involved in, IEP PMID:12199159
- Gnpat (glyceronephosphate O-acyltransferase): involved in, IEP PMID:1546971
- Gria1 (glutamate ionotropic receptor AMPA type subunit 1): involved in, IEP PMID:19940171
- Grin2a: acts upstream of or within, ISO | involved in, IEP PMID:20084674; IEP PMID:20417256; IEA
- Grk1: involved in, IEP PMID:11923229
- Gsk3b (glycogen synthase kinase 3 beta): involved in, IEP PMID:19359144
- Gss: involved in, IEP PMID:18653662
- Gsta1: involved in, NAS PMID:10215608
- Gstt1: involved in, IEP PMID:9794803
- Hadh: involved in, IDA PMID:12176671
- Hadha: involved in, IDA PMID:12176671
- Havcr1: involved in, IEP PMID:19535489
- Hcn2: involved in, IEP PMID:19584356
- Hdac1: involved in, IEP PMID:18550052
- Hdac2 (histone deacetylase 2): involved in, IEP PMID:16670375; IEP PMID:18550052; IEP PMID:18849323
- Hdac3: involved in, IEP PMID:18550052
- Hdac4: involved in, IDA PMID:16767219
- Hdac5: involved in, IDA PMID:16767219
- Hif1a: involved in, IEP PMID:14574457
- Hmbs: involved in, IEP PMID:10571258; IDA PMID:6893114
- Hmgb1 (high mobility group box 1): involved in, IEP PMID:16125245; IEP PMID:29091898
- Hmgcs1: involved in, IEP PMID:16020911; IEP PMID:17311803
- Hmgcs2 (3-hydroxy-3-methylglutaryl-CoA synthase 2): involved in, IEP PMID:11323196; IEP PMID:15107969
- Hmox1: involved in, IEP PMID:29091898
- Hnf1b: involved in, IEP PMID:18656965
- Hnf4a: involved in, IEP PMID:16799975
- Hp (haptoglobin): involved in, IEP PMID:15899029
- Hsd11b2: involved in, IEP PMID:10792625
- Hsd17b4: involved in, IEP PMID:9209713
- Hsd17b7: involved in, IEP PMID:9231770
- Hsd3b1: involved in, IEP PMID:18772241
- Hsp90aa1: involved in, IEP PMID:24478030
- Hsp90ab1: involved in, IEP PMID:24478030
- Hspa8: involved in, IEP PMID:10425221
- Hspd1: involved in, IEP PMID:10684495
- Hspg2: involved in, IEP PMID:16771604
- Htr2a: involved in, IMP PMID:17077317; IBA; IEA; ISO
- Htr2c: involved in, IMP PMID:16807362
- Htr6: involved in, IEP PMID:10427606
- Icam1: involved in, IEP PMID:20871620; IEP PMID:29091898
- Ifng: involved in, IEP PMID:19439114
- Igf2: involved in, IDA PMID:18778817
- Igfbp2: involved in, IEP PMID:15613074
- Igfbp3: involved in, IEP PMID:20042659
- Ikbkb: involved in, IEP PMID:16331110
- Il10: involved in, IEP PMID:19419978; IEP PMID:19422380
- Il1b: involved in, IEP PMID:17071120; IEP PMID:17669395; IEP PMID:21451213; IEP PMID:23040777; 1 more
- Il1rn (interleukin 1 receptor antagonist): involved in, IEP PMID:15837124
- Il4: involved in, IEP PMID:18953683
- Il6: involved in, IEP PMID:19413671; IEP PMID:29091898
- Inppl1: involved in, IEP PMID:16155101
- Itga2: involved in, IEP PMID:12941079
- Itga3: involved in, IEP PMID:20525748
- Itgb1: involved in, IEP PMID:20368265
- Jun: acts upstream of or within, ISO | involved in, IEP PMID:12093589
- Junb: involved in, IEP PMID:12093589
- Kcnj11: involved in, IEP PMID:15964031; ISO
- Kcnk3: involved in, IMP PMID:14637154; IEP PMID:9437008
- Kdr: involved in, IMP PMID:17360578
- Lcn2: involved in, IMP PMID:19860839; IEP PMID:20043115
- Lct: involved in, IDA PMID:17147060
- Ldha: involved in, IEP PMID:11176097
- Lgals1: involved in, IEP PMID:17490626
- Lhcgr (luteinizing hormone/choriogonadotropin receptor): involved in, IEP PMID:9653071
- Lipc: involved in, IEP PMID:8322779
- Lipe: involved in, IEP PMID:11016888; IEP PMID:16906479
- Lmnb1: involved in, IEP PMID:24780913
- LOC134485234: involved in, IEP PMID:12965116
- LOC134486712: involved in, IEP PMID:15492479; IEP PMID:17374701
- Lox: involved in, IEP PMID:15816421
- Lpl: involved in, IEP PMID:11016888
- Lrp2: involved in, IEP PMID:15266031
- Lrp8: involved in, IEP PMID:20368265
- Lta: involved in, IEP PMID:20298761
- Ltc4s: involved in, IEP PMID:12767051
- Lyn: involved in, IEP PMID:17039281
- Maob: involved in, IEP PMID:18256746
- Map1b: involved in, IEP PMID:12598335; IEP PMID:3252178
- Map2k6: involved in, IEP PMID:16755153
- Mapk9: involved in, IEP PMID:14522843
- Mas1 (MAS1 proto-oncogene, G protein-coupled receptor): involved in, IEP PMID:19698082
- Mat2a: involved in, IDA PMID:15504733
- Mbd1: involved in, IEP PMID:16670375
- Mcm7: involved in, IEP PMID:12591091
- Mdk: involved in, IEP PMID:15315716
- Mdm2: involved in, IEP PMID:19136059
- Met: involved in, IEP PMID:18652820
- Mgmt: involved in, IEP PMID:19860839
- Mgst1: involved in, IDA PMID:17571305
- Mif: involved in, IEP PMID:16571782
- Mir222: involved in, IEP PMID:29037132
- Mlh1: involved in, IEP PMID:18253720
- Mmp1: involved in, IEP PMID:23325540
- Mmp12: involved in, IEP PMID:12783419
- Mmp13: involved in, IEP PMID:23325540
- Mmp2: involved in, IDA PMID:16846501; IEP PMID:19874802
- Mmp9: involved in, IDA PMID:16846501; IEP PMID:17603938
- Msh2: involved in, IEP PMID:11056294
- mt-Cytb: involved in, IEP PMID:8838689
- mt-Nd1: involved in, IEP PMID:14563825
- Mthfr: involved in, IEP PMID:3088464; IEP PMID:3606631; IEP PMID:6355408; IEP PMID:6388580
- Muc4: involved in, IEP PMID:18998135
- Mvd: involved in, IEP PMID:14519959
- Myo6: involved in, IDA PMID:17652375
- Nat2: involved in, IEP PMID:18842621
- Nbn: involved in, IEP PMID:18253720
- Ncam1: involved in, IDA PMID:17307340
- Ncf2: involved in, IEP PMID:17122189
- Ndufa10: involved in, IEP PMID:17545021
- Ndufa10l1: involved in, IEP PMID:17545021
- Nes: involved in, IEP PMID:17510525
- Nfe2l2: acts upstream of or within, ISO | involved in, IEP PMID:29091898
- Nfkb1: involved in, IEP PMID:29091898
- Ngf: involved in, IEP PMID:18836171; IEP PMID:18929835; IEP PMID:19200610
- Nkx6-1: involved in, IEP PMID:17192469; IEP PMID:17229937
- Nme1 (NME/NM23 nucleoside diphosphate kinase 1): involved in, IEP PMID:11082283
- Nnmt: involved in, IEP PMID:18442974
- Nos3: involved in, IEP PMID:18390819; IEP PMID:23091284
- Npc1l1: involved in, IEP PMID:17109865
- Npff: involved in, IEP PMID:16529722
- Nppb: involved in, IEP PMID:17767048
- Nppc: involved in, IEP PMID:11476746
- Nqo1: involved in, IEP PMID:29091898; IDA PMID:30967905; IEP PMID:31889292
- Nr1h4: involved in, IEP PMID:29091898; IEP PMID:30308196
- Ntrk1: involved in, IDA PMID:20059802
- Ogg1: involved in, IEP PMID:11872643; IEP PMID:15031674
- Orm1: involved in, IEP PMID:11408029; IEP PMID:9920738
- Otc: involved in, IEP PMID:14625847
- Oxct1: involved in, IEP PMID:17283165
- Oxtr: involved in, IEP PMID:12834913; IEP PMID:15380831
- Pam: involved in, IDA PMID:10347250
- Park7: involved in, IEP PMID:17038803
- Pax4: involved in, IEP PMID:18818287
- Pcsk1: involved in, IEP PMID:10971617
- Pde4a: involved in, IEP PMID:16190900
- Pdgfa: involved in, IEP PMID:16414398
- Pdgfb (platelet derived growth factor subunit B): involved in, IEP PMID:16156274
- Pdx1: involved in, IEP PMID:17991720
- Pdxk: involved in, IEP PMID:212768
- Pdxkl1: involved in, IEP PMID:212768
- Pebp1: involved in, IEP PMID:11166120; IEP PMID:18452277
- Pemt: involved in, IDA PMID:9406167
- Pfas: involved in, IEP PMID:6206692
- Pgf: involved in, IEP PMID:9400995
- Phb1 (prohibitin 1): involved in, IEP PMID:16470657
- Pik3r1: involved in, IEP PMID:20519555
- Plin2: involved in, IEP PMID:8579590
- Pms1: involved in, IEP PMID:11754170
- Pms2: involved in, IEP PMID:11056294
- Pon1: involved in, IEP PMID:23644946
- Por: involved in, IEP PMID:19265259
- Pparg: involved in, IEP PMID:18846335; IEP PMID:21451213
- Ppargc1a: involved in, IEP PMID:22343369; IEP PMID:23443926
- Ppat: involved in, IEP PMID:7078346
- Ppox: involved in, IEP PMID:6316951
- Ppp1r9b (protein phosphatase 1, regulatory subunit 9B): involved in, IEP PMID:22160164
- Prkaa1: involved in, IEP PMID:29091898
- Prkcb: involved in, IMP PMID:15647254
- Prkcd: involved in, IEP PMID:17123493
- Prkn: involved in, IEP PMID:12618056
- Prl: involved in, IEP PMID:17581744
- Prss8: involved in, IEP PMID:12506133
- Psmb9: involved in, IEP PMID:16452686
- Ptch1: involved in, IEP PMID:18772241
- Pten: involved in, IEP PMID:16188065
- Ptger4: involved in, IEP PMID:10800959
- Ptgs2: involved in, IEP PMID:17883899; IEP PMID:29091898
- Pth: involved in, IEP PMID:22260362
- Ptk2: involved in, IEP PMID:16249671
- Ptk2b: involved in, IEP PMID:11139427
- Ptn: involved in, IEP PMID:7970205
- Ptpn5: involved in, IEP PMID:17623046
- Ptprm: involved in, ISS; IEA; ISO
- Rad51: involved in, IEP PMID:11754170
- Rasa1: involved in, IDA PMID:1382416
- Rbp4: involved in, IEP PMID:21365528
- Rela: involved in, IEP PMID:18543397
- Reln: involved in, IEP PMID:19359144
- Ren: involved in, IDA PMID:9671794
- Ret: involved in, IEP PMID:15837122
- Rhoa: involved in, IDA PMID:17492663; IEP PMID:17596891
- Rph3al (rabphilin 3A-like (without C2 domains)): involved in, IEP PMID:17067543
- Rpn2: involved in, IEP PMID:17968466
- Rps6kb1: involved in, IEP PMID:17728140
- Ryr2: involved in, IEP PMID:15916736
- S100a10: involved in, IEP PMID:21682946
- Scgb1a1: involved in, IEP PMID:10766265; IEP PMID:8117444
- Serpina7: involved in, IDA PMID:2495002
- Shank2: involved in, IMP PMID:29970986
- Slc18a2: involved in, IEP PMID:18992277
- Slc19a1 (solute carrier family 19 member 1): involved in, IEP PMID:20451541
- Slc22a12: involved in, ISS; IEA; ISO
- Slc26a5 (solute carrier family 26 member 5): involved in, IEP PMID:20006695
- Slc34a1: involved in, IEP PMID:22260362
- Slc6a1: involved in, IEP PMID:17408599
- Slc6a11 (solute carrier family 6 member 11): involved in, IEP PMID:17408599
- Slc6a2: involved in, IEP PMID:18800064
- Slc6a3: involved in, IEP PMID:15992364
- Slc6a4: involved in, IEP PMID:20501324
- Slc8a1: involved in, IEP PMID:16343576
- Slco1b2: acts upstream of or within, ISO | involved in, IEP PMID:19118567; IEA
- Smad1: involved in, IDA PMID:18079356
- Smpd1: involved in, IEP PMID:17259076
- Sncg: involved in, IEP PMID:18800064
- Socs1: involved in, IEP PMID:18171911
- Socs3: involved in, IEP PMID:17394460
- Sod2: involved in, IDA PMID:15959853
- Sord: involved in, IEP PMID:15064821
- Spink4: involved in, IEP PMID:1772043
- Src: involved in, IEP PMID:20149623
- Srd5a1: involved in, IMP PMID:1314830
- Srd5a2: involved in, IEP PMID:18978642
- Srebf1 (sterol regulatory element binding transcription factor 1): involved in, IEP PMID:17526932; IEP PMID:18171911
- Srebf2: involved in, IEP PMID:11551527
- Srr: involved in, IEP PMID:17109841
- Sst: involved in, IEP PMID:18800063
- Star: involved in, IEP PMID:16777379
- Stat1: involved in, IDA PMID:17293493
- Stat4: involved in, IDA PMID:17293493
- Taf1: involved in, IEP PMID:10070062
- Tbxa2r: involved in, IEP PMID:11409645
- Terf1: involved in, IEP PMID:19801496
- Tfap2b: involved in, IEP PMID:15663788
- Tgfa: involved in, IEP PMID:16704299
- Tgfb1: involved in, IEP PMID:11597910; IEP PMID:18291259; IEP PMID:19406119
- Tgfb2 (transforming growth factor, beta 2): involved in, IEP PMID:15746252
- Tgif1: involved in, IEP PMID:12169274
- Th: involved in, IEP PMID:21396352
- Thra: involved in, IEP PMID:18930353
- Timp2: involved in, IEP PMID:17491697
- Timp4: involved in, IEP PMID:11851355
- Tjp1: involved in, IEP PMID:18360096
- Tnf: involved in, IEP PMID:19925291; IEP PMID:29091898
- Tnfrsf11b (TNF receptor superfamily member 11B): involved in, IEP PMID:16696922
- Top2a: involved in, IEP PMID:14766721; IEP PMID:15033592
- Tp53 (tumor protein p53): acts upstream of or within, ISO | involved in, IEP PMID:18336558; IEA
- Tp73: involved in, IEP PMID:20519366
- Tspo: involved in, IEP PMID:17561380
- Txn2: involved in, IEP PMID:17253623; IEP PMID:19128823
- Txnip: involved in, IEP PMID:16782054
- Txnrd1: involved in, IEP PMID:19768707
- Tyms (thymidylate synthetase): involved in, IEP PMID:7686361
- Ugt1a1: involved in, IEP PMID:11829457
- Ugt2b35: involved in, IEP PMID:7574722
- Uqcrc2: involved in, IEP PMID:22960082
- Uqcrfs1: involved in, IEP PMID:15730530
- Uts2: involved in, IEP PMID:17184580
- Uts2r: involved in, IEP PMID:17184580
- Vegfb: involved in, IEP PMID:17264098
- Vegfc: involved in, IEP PMID:19147132
- Vldlr: involved in, IEP PMID:19359144
- Wfdc1: involved in, IEP PMID:15677758
- Xbp1: involved in, IDA PMID:20237065
- Xpc: involved in, IEP PMID:19297277
- Xpo1: involved in, IEP PMID:11689633
- Xrcc1: involved in, IEP PMID:11754170
- Xrcc5: involved in, IEP PMID:17264098
- Ywhaz: involved in, IDA PMID:15631896

Genes annotated directly: involved in, ISO (22):
- Cdk4 (cyclin-dependent kinase 4)
- Rpp21 (ribonuclease P subunit p21)
- Pnp (purine nucleoside phosphorylase)
- Adam17 (ADAM metallopeptidase domain 17)
- Oxsr1 (oxidative stress responsive kinase 1)
- Ube2b (ubiquitin-conjugating enzyme E2B)
- Fzd1 (frizzled class receptor 1)
- Npas2 (neuronal PAS domain protein 2)
- Traf3ip2 (Traf3 interacting protein 2)
- Sfrp1 (secreted frizzled-related protein 1)
- Tgfbr2 (transforming growth factor, beta receptor 2)
- Cntnap2 (contactin associated protein 2)
- Lck (LCK proto-oncogene, Src family tyrosine kinase)
- Prickle1 (prickle planar cell polarity protein 1)
- Tp53i13 (tumor protein p53 inducible protein 13)
- Nckap1l (NCK associated protein 1 like)
- Vav3 (vav guanine nucleotide exchange factor 3)
- Rptor (regulatory associated protein of MTOR, complex 1)
- Myc (MYC proto-oncogene, bHLH transcription factor)
- Htr2b (5-hydroxytryptamine receptor 2B)
- Scn11a (sodium voltage-gated channel alpha subunit 11)
- Ctnnb1 (catenin beta 1)

Genes annotated directly: acts upstream of or within, ISO (57):
AABR07028902.1 Abcg2 Atg5 Atp1a1 Atp1a3 Atp4a Atraid Blmh Bloc1s3 Card9 Col6a1 Defa3 Dgcr2 Dmd Ei24 Emx1 Emx2 Errfi1 Fabp1 Fam222a Fancb Fkrp Fosl2 Gabrb3 Gclc
Gimap6 Gnas Gpr39 Gpx1 Kcnj8 Kcnq2 Lipa Lyst Mmp7 Npc1 P2rx7 Pde3a Rad54b Rad54l Rhbdd3 Rogdi Scnn1b Slc10a4 Slc12a5 Slc1a1 Slc1a2 Slc1a3 Slitrk5 Smn1 Smtnl1
Snca Sod1 Ss18 Tcf3 Tigar Trpa1 Umod

Genes annotated directly: involved in, IEA; ISO (12):
Gpr52 Thbs1 Srp68 Tent4a Sfrp2 Cd38 Nfatc2 Gata4 Wnk4 Top1 Nfkbiz Fbn1

Further genes annotated to more specific terms (181):
Cyp2c12, Cyp2g1, Cyp2c11, Slamf8, Cyp1b1, Itgb3, Gdf1, Cyp2f4, Nr1i2, Prkce, Ehmt2, Cyp2j16, Fbp1, Ugt1a2, Nceh1, Cyp2d3, Upp2, As3mt, Gstm5l, Cyp2c23, Nos1, Kcnh2, Kcne2, Crhbp, Uchl1,
Cyp2a1, Crkl, Pcna, Ccl4, Txn1, Prnp, Aox1, Gsta4, Cyp2c24, Fmo5, Aox4, Rapgef3, Aldh2, Adss1, Tfrc, Nudt15, Cryz, E2f1, Ugt2b7, Ppm1f, Gstp1, Recql5, Sult1a1, Kcnq3, Cyp3a9,
Fgf21, Nkx3-1, Cyp2a3, Cyp26a1, Ugt2a3, Cyp2b21, Cers1, Cyp26b1, Ppm1e, Cyp2b2, Cyp2d5, Guk1, Vegfa, Ppp1r15a, Fmo4, Ager, Fmo1, Hemk2, Rora, Ugt1a9, Blm, Cyp4b1, Ddc, Ppp1r14a, Cyp2s1,
Cyp2b14, Cxcr4, Sult2a1, Gpld1, Cbr1l2, Gstm4, Kcnq1, Cyp2u1, Serpine1, Htr1b, Cyp3a2, Sult1c3, Gsto1, Cd69, Sox10, Rorc, Qdpr, Pde4b, Cdh13, Gsta3, Eftud2, Rb1, Aox2, Hspa5, Cyp2b3,
Tpmt, Tlr3, Abhd10, Akap5, Gas6, Umps, Gstm6, Fmo3, Dnaja2, Aim2, Gsta2, Gstm5, Aadac, Sult1b1, Rbm22, Mef2c, Pon3, Ppp1r12a, Cbr1, Cyp2b15, Gsto2, Pde2a, Prkaa2, Ugt1a6a, Cyp46a1,
Cyp2d4, Kcnc1, Acaa1b, Cyp2ab1, Cyp2t1, LOC103691092, Asic2, Aox3, Acer2, Cad, Cyp2c13, Ugt2b1, Mylk, Cbr1l1, Hsf1, Fmo2, Cyp2c22, Ugt2a1, Ranbp1l1, Grin1, Gsta6, Ranbp1, Gstm1, Fmo6, Cyp2ac1,
Vkorc1, Adm, Egfr, Eef1a1, Cyp2b12, Aip, Cyp2c7l1, Chek2, Cyp2a2, Gsta5, Gstm7, Rnf149, Gstm2, Cyp2j4, Cyp2w1, Pax6, Kcnd2, Slco1a4, Wdr35, Gstm3, LOC120098584, Ugt1a8, Braf, Cyp2j3, Reg3b,
Slc10a1, Rbbp9, Ugt1a5, Bphl, Ankrd1, Nos2

GO term: response to xenobiotic stimulus
Any process that results in a change in state or activity of a cell or an organism (in terms of movement, secretion, enzyme production, gene expression, etc.) as a result of a stimulus from a xenobiotic, a compound foreign to the organism exposed to it. It may be synthesized by another organism (like ampicilin) or it can be a synthetic chemical.
Identifier: GO:0009410
Parent terms: is a response to chemical
Child terms with annotated genes: cellular response to xenobiotic stimulus (232)
